Organism: Homo sapiens
Source: miEAA, NPInter mature

microRNAs (95):
hsa-miR-106a-3p hsa-miR-106b-3p hsa-miR-1271-3p hsa-miR-129-5p hsa-miR-130a-3p hsa-miR-132-3p hsa-miR-136-3p hsa-miR-142-3p hsa-miR-143-3p hsa-miR-144-3p hsa-miR-152-3p hsa-miR-155-3p hsa-miR-182-3p hsa-miR-18a-3p hsa-miR-18b-5p hsa-miR-190a-5p hsa-miR-190b-5p hsa-miR-192-3p hsa-miR-199a-5p hsa-miR-199b-5p hsa-miR-19b-1-5p hsa-miR-202-3p hsa-miR-205-5p hsa-miR-20b-3p hsa-miR-212-5p
hsa-miR-215-5p hsa-miR-216a-3p hsa-miR-219a-5p hsa-miR-22-3p hsa-miR-223-3p hsa-miR-224-5p hsa-miR-299-3p hsa-miR-302b-3p hsa-miR-302d-3p hsa-miR-3064-3p hsa-miR-30b-3p hsa-miR-30d-3p hsa-miR-30e-3p hsa-miR-31-5p hsa-miR-3184-3p hsa-miR-320b hsa-miR-320c hsa-miR-320d hsa-miR-323a-3p hsa-miR-326 hsa-miR-328-3p hsa-miR-330-3p hsa-miR-335-3p hsa-miR-338-3p hsa-miR-33a-3p
hsa-miR-33b-3p hsa-miR-340-5p hsa-miR-361-3p hsa-miR-365a-3p hsa-miR-365b-3p hsa-miR-371a-3p hsa-miR-373-3p hsa-miR-374a-3p hsa-miR-379-3p hsa-miR-382-5p hsa-miR-384 hsa-miR-409-5p hsa-miR-410-3p hsa-miR-423-5p hsa-miR-433-3p hsa-miR-4429 hsa-miR-452-3p hsa-miR-455-3p hsa-miR-4676-3p hsa-miR-4735-5p hsa-miR-4770 hsa-miR-485-3p hsa-miR-488-3p hsa-miR-489-3p hsa-miR-490-3p
hsa-miR-493-5p hsa-miR-495-3p hsa-miR-501-3p hsa-miR-502-5p hsa-miR-506-3p hsa-miR-519d-3p hsa-miR-526b-3p hsa-miR-532-3p hsa-miR-542-3p hsa-miR-543 hsa-miR-5590-3p hsa-miR-5688 hsa-miR-6088 hsa-miR-6504-3p hsa-miR-670-5p hsa-miR-6884-5p hsa-miR-874-3p hsa-miR-892c-3p hsa-miR-93-3p hsa-miR-96-5p

microRNA set: NONHSAG008515
